microRNA set: WDR31
Species: Homo sapiens
Database: miEAA, NPInter mature

microRNAs (7):
hsa-miR-29b-1-5p, hsa-miR-297, hsa-miR-624-3p, hsa-miR-486-3p, hsa-miR-3149, hsa-miR-377-3p, hsa-miR-4307
